Slx1-Slx4 complex
Gallus gallus, Gene Ontology annotations

A heterodimeric protein complex that possesses an endonuclease activity that specifically cleaves certain types of branched DNA structures; because such structures often form during the replication ribosomal DNA (rDNA) repeats, the complex plays a role in the maintenance of rDNA. The subunits are known as Slx1 and Slx 4 in budding and fission yeasts, and are conserved in eukaryotes.

Identifier: GO:0033557
Parent terms: is a nuclear protein-containing complex; part of nuclear chromosome
Aspect: cellular component
Evidence codes: IBA biological aspect of ancestor; IEA electronic annotation

Genes annotated directly (2):
- LOC424727 (structure-specific endonuclease subunit SLX1-like): part of, IEA; IBA
- SLX4 (SLX4 structure-specific endonuclease subunit homolog): part of, IEA; IBA
